Phenotype: somite 13
Organism: Danio rerio
Source: ZFIN single-gene phenotypes, by affected structure or process
Aspect: zebrafish anatomy
Undifferentiated mesodermal component of early trunk segment 13 or metamere, derived from paraxial mesoderm; forms the myotome, sclerotome and perhaps dermatome.
Identifier: ZFA:0000975
Parent terms: is a somite

Genes whose perturbation gives this phenotype (3):
- chrd (chordin): (dorso-medial margin fused with somite 13 dorso-medial margin) chrd<tt250/tt250> ZDB-PUB-970210-8; (increased size) chrd<tt250/tt250> ZDB-PUB-970210-8; (dorso-medial margin fused with somite 13 dorso-medial margin) chrd<tm84/tm84> ZDB-PUB-970210-8; 1 more
- her7 (hairy and enhancer of split related-7): (somite border amorphous) her7<hu2526/hu2526> ZDB-PUB-120702-50
- supt6h (SPT6 homolog, histone chaperone and transcription elongation factor): (aplastic) supt6h<sbu2/sbu2> ZDB-PUB-070629-6
